# neuron hypertrophy

Organism: Rattus norvegicus
Source: Rat Genome Database, Mammalian Phenotype annotations

increased size of any of the structural and functional units of the nervous system, which consist of the nerve cell body, the dendrites, and the axon

Genes whose perturbation gives this phenotype (1):
- Gla (galactosidase, alpha): PMID:34541380

Identifier: MP:0005603
Synonyms: increased nerve cell size; increased neuron size; neuronal hypertrophy
Parent terms: is a abnormal neuron morphology
